Organism: Homo sapiens
Source: Enrichr library Rummagene kinases
Set type: gene sets mined from supplementary tables of open-access papers
Resource: https://rummagene.com/

Genes (434):
RPS11, CBR1, LDHA, HMGCS1, RPS18, RAP1A, CXADR, YWHAQ, TKT, BASP1, CTPS1, EPB41L2, PGLS, CHMP4B, GOLGA7, CAPZA2, ST13P5, CTSD, PSMB2, HSPH1, RAB5B, EIF4A1, CHMP4BP1, RPSA, MPZL1,
CTNNA1, RAB2B, ITGAV, GDI1, RAB11A, CCT6A, TTYH3, PDCD6, ANXA2, F11R, RACK1, PTGFRN, RP2, ACAT2, RAB4A, SLC3A2, CCT8, CCT2, GGH, PPP1CC, HBA1, CAP1, STX12, LDHB, CLIC4,
HSP90AA1, EIF4A3, RHOG, AKAP12, STX4, TUBB, SEPTIN2, F5, EIF3F, NCS1, RRAS2, KRT17, MVB12A, CD151, RAB10, MFGE8, GSTO1, ITGA7, GNB2, EZR, VPS28, ATP1B1, SLC12A2, AKR1B1, SCAMP3,
RAP1BL, MDH1, MAT2A, CCT5, ANXA6, KRT4, PSMA6, FABP5, ITGA6, TSPAN6, CAND1, ALDOA, ATIC, MARCKS, TAGLN2, VIM, RHEB, YWHAZ, CNTN1, ANXA2P2, LIN7A, VAT1, BTN2A3P, NRP1, BRK1,
CD81, PDCD6IP, CYRIB, PSMA1, PSMD2, CLTC, STMN1, HSPA4, VCL, TMED10, FSCN1, NDRG2, EEF1D, CD99L2, YWHAE, TMED9, LMAN2, GNAI3, GAPDH, RAP2A, RUVBL1, DSP, CFL2, RAP2B, SLC38A1,
AHCY, FN1, CAB39, TPI1, ADGRL2, SLC1A5, HSPA2, ARF4, TALDO1, UBE2M, RAB6D, EDIL3, ANXA11, EEF2, WDR1, PKM, RPL10A, SAR1A, RDX, STX2, RUVBL2, HPRT1, PTK7, PZP, DYNC1I2,
RPS3, RAB5C, NUDC, KRT6C, PPP2R1A, M6PR, EPB41, HSPD1, KRT6A, ATP6V1A, CD59, RAB1B, CD55, EHD4, LAMP1, RAB8A, TUBB6, MBLAC2, KPNB1, RAB35, PSMA3, CDC42, RRAS, RAB23, PRDX1,
SYNGR2, HRNR, TUBB4B, NAPA, CD276, ANXA7, KCTD12, PTPRA, CCT4, BTN2A1, STOM, ST13P4, ITIH2, IGSF3, CD9, VPS4B, ENO1, PEBP1, CD47, PGAM1, RHOB, MAPK1, BTN2A2, CCT3, LAP3,
UBA1, SH3GL1, UBA52, MARCKSL1, RAN, PHGDH, TENM3, CDH2, TXN, ITGA4, TCP1, ARF6, ATP6V0D1, SNAP23, ATP2B1, GPI, ST13, H2AC20, VPS37B, NECTIN2, HEBP1, ETF1, PSMA7, JAM3, CEP55,
SRC, H3-3A, GLO1, BUB3, RAB22A, EPHA7, DIP2B, PRMT5, ITGB1, HSPA5, KRT14, PVR, A2M, STIP1, ANXA1, KRT9, ARRDC1, ATP1A1, IRS4, CD109, DCTN2, FKBP4, CSK, RPLP0, RAB31,
CFL1, KRT13, ACTG1, DLG3, PPA1, PTPRF, PSMA4, EIF3I, IGSF8, RALA, RHOA, RAB7A, PGAM4, RAC1, ITGA1, SLC16A1, PDCD10, NCSTN, EPB41L3, OCLN, PLSCR1, LIN7C, YKT6, SCARB1, YWHAG,
ARHGDIA, ARF3, EIF2S1, ITGA3, ACOT7, IQGAP1, PRDX6, FABP5P3, TSPAN9, KRAS, SERPINC1, CLU, PCBP2, CNN3, HSP90AB3P, CACNA2D1, NPTN, KRT5, MTHFD1, SHISA2, VAMP3, TFRC, PAICS, ARF5, ITGA2,
AHSG, YWHAB, RAP1B, CNP, PGK1, NCAM1, CAPZA1, PACSIN2, EEF1A1P5, GNAS, MCAM, PLS3, CDK1, CDC37, RAB5A, PCMT1, YWHAH, LRRC57, MAD2L1, CLIC1, MOB1B, KPNA2, FASN, RAB18, RAB1C,
PTP4A2, APRT, EEF1A1, ENO2, EIF3L, DNAJA2, C3, ACTB, TUBB2A, NHERF1, RAB13, DSG2, SLC7A5, HSP90B1, CKB, SNAP29, NDRG1, SRI, GNAI2, GPC6, CALM3, TPM3, BSG, DSG1, RAC3,
ADAM10, PEF1, SLC29A1, ANXA5, HSP90AB1, HRAS, CAPZB, GNB1, KRT10, BROX, GLIPR2, HSPA1B, STRAP, HSPA8, KRT73, PPIA, GNA13, STX7, HSP90AA4P, ITGA5, PRPS1, KRT6B, SDCBP, RAB1A, DRG1,
KRT1, ANXA4, KRT2, PLXNB2, TSG101, PGM1, RAB6A, RPS2, RPLP0P6, PA2G4, GDI2, GPM6A, YES1, KRT16, RAB14, ACTN4, INPP5A, PRDX2, PSMD11, ATP1B3, RPSA2, RAB21, CIB1, MSN, EEF1G,
PSMB6, HSP90B2P, RAB6C, H3-5, GNAO1, GGCT, GNG12, JUP, CD63, PGD, AZGP1, AHNAK, SLIT2, PSMB5, ENPP1, PITPNB, PARK7, RAP2C, PRKAR2A, GNAI1, COPS4, RALB, VPS4A, VTA1, YARS1,
CPNE3, PNP, CASP14, HBA2, LGALS3BP, CCT7, NME1, OTUB1, GNB4

Gene list: PMC8409086-JEV2-10-e12138-s004.xlsx-HEK DG And Chitosan-Unnamed 1 EPHA3
Study: PMC8409086
